Gene list: MP_FRAGILE_SKELETON
Species: Mus musculus
Database: MSigDB 2026.2.Mm, Mammalian Phenotype Ontology
Description: easily damaged or broken bones
Exact source: MP:0000061

Members (27):
Gulo Hax1 Zmpste24 Suco Col1a2 Id1 Myog Ctsk Fgf23 Akr1a1 Fam20c Mvk Phf20 Slc38a10 Uros Ppib Lrp5 Col1a1 Tent5a Fgfr3 Glrb Creb3l1 Phospho1 Csf1r Alpl
Csf1 Tnfrsf11b
